Transcription factor: SGSM2 (small G protein signaling modulator 2)
Species: Homo sapiens
Database: ChEA3 tissue library, upper GI
Content: genes co-expressed with the factor in samples of this tissue

Co-expressed genes (300):
CACNA2D3, CAPN5, DRICH1, NUMA1, RP11-231C14.6, DFFBP1, CNOT12, ZSWIM8, AP1G2, NPIPB5, CAMTA2, PLXNB1, LGALS9C, ZNF137P, ACADVL, KRT18P31, NUTM2B, RPL23AP81, CSPG4P10, RP11-576N17.3, HCG9P5, STAT6, LLNLF-176F2.1, RP11-1212A22.1, TMEM259,
OPLAH, TJP3, RPL23AP42, ESRRA, LMNTD2, RP11-1280N14.3, LENG8, OBSCN, OR1R1, EML2, SRRM2, RPL23AP87, EML3, NBPF12, IGHJ2, RP11-488L18.4, MAPKBP1, CTB-75G16.1, SPTBN5, GRPR, TNRC18P1, PHB1P6, GABRP, SEC16B, NPAS2,
CYP4F12, NDUFAF4P3, CPEB2, RP11-274B21.2, KRT31, RP11-958N24.1, ABCC3, TMEM184A, RP11-346J10.2, TCIRG1, VIPR1, AC006116.27, CHAD, ENDOU, MROH1, ELF3, TAS2R5, MICALL2, ABCC5, CYP4F29P, SLC4A9, ARHGEF25, CSPG4P11, TEX13D, GOLGA2P7,
TBC1D3B, MYO15B, MYL9, CDC42BPG, RP1-131F15.2, GLUD1P2, MT1X, RP11-335G20.7, RP11-419C5.2, LMO7, PROM2, ZBTB45P1, KNOP1P2, IKBKGP1, MALL, FGFR3, NDRG2, LMOD1, ASNSP3, KIF13B, POU5F1P4, FMO2, EPS8L2, HMCN2, ADCY6,
RNASE7, LRRC37A15P, GPR78, AC233755.1, RP11-535M15.2, ZAP70, RP13-128O4.3, SPINK7, SLCO4A1, OR10AD1, SLC26A9, PODN, CD101, CCDC150P1, CHRM1, MAN2C1, KRT18P57, FAM157A, GOLGA2P10, CSPG4P13, AC090958.5, ADAMTS17, FP325331.1, ACTG1P10, NAB1,
MYH6, ENPP7P14, MST1R, NEURL4, KRT89P, BMS1P2, PZP2P, KRT8P46, PKD1P1, C3orf86P, RP11-119D9.4, PLEKHA7, C1QTNF3-AMACR, NANOGP4, ZRANB1, PAX9, C21orf140, AL078584.1, ST3GAL1P1, ENPP7P2, CHKB, ZNF415P1, ATP2A1, DES, NT5C1B,
CUL9, RNF138P1, MLLT6, ALDH3B2, RP11-927P21.8, SMYD1, TRGV8, COQ9, AC005822.1, RP11-206L10.2, GXYLT1P4, SNRPGP4, RP11-295P9.13, EGLN3P1, PPP1R9B, RP11-553K23.2, HMGB1P14, ZBTB32, RP11-73M18.11, TAB3, VPS26AP1, FER1L4, RP11-211N8.3, PDXDC1, FAM3D,
OR13E1P, UHRF2P1, FDPSP7, HIP1R, RSPH6A, STPG3, PDPK2P, GABRR2, NBEAL2, TPTE2P5, RP13-210D15.9, CTB-133G6.1, RP11-475I24.9, RP11-343C2.7, RP5-1041C10.3, RIOX1, ASS1P1, HMGN2P28, RP11-727A23.1, SYNM, ADH1B, NUTM2A, AKAP13, CPLX3, FAM238B,
STXBP5, AQP7P1, SPDYE18, CSNK1A1, THBS3, CTD-2550O8.5, MUC22, ANXA8L1, RP11-458D21.5, RP11-346E8.1, FBXL19, AC068279.3, CDK3, RP11-204M4.2, SERTM2, RP11-216L13.16, TMEM61, RP11-496H1.1, AC130709.1, RP11-456J20.1, MTRNR2L2, TPRG1, ACACB, MYBPC2, TRIM17,
ENPP7P4, UPK1A, KLRC4-KLRK1, HMGN2P38, SASH3, SP140, ZBTB45P2, DEFB109D, BRWD1P2, ABHD16A, RP11-134G8.6, GS1-259H13.7, CTD-2331H12.5, TAOK1, TRIOBP, ALS2CL, RAB27B, RP4-620E11.4, AC009963.3, RP11-23J9.7, GUCY2C, PER3, TRPM5, CYP4F2, RP11-475E11.2,
ATN1, NR2E3, KRTAP5-1, RP11-250H24.2, MRPL35P3, SRCAP, TPM3P1, LY6D, OVOL1, PKD1L3, AC004381.8, RNF133, AL365273.1, KMT2D, GS1-114I9.3, ARK2N, RBBP4P2, HNRNPA1P7, PFN1P8, PRSS8, ACTG1P3, ST6GALNAC6, RP11-551L14.8, RP11-351O1.4, ALG1L2,
GAPDHS, IGKJ5, ALX3, LNX1, KCNJ13, FAM86MP, YAP1, CCNL2P1, SKOR1, AP000304.12, IL17REL, SPDYE5, AC255093.2, RP11-731D1.3, RP11-537E18.1, RP11-77K12.5, TUBB8B, RP11-400G3.5, PRDX3P4, CSPG4, RP11-275F13.3, RP11-474L23.3, CCND2P1, NLRP9, HCG22
